microRNA set: neuron migration
Species: Homo sapiens
Database: miEAA, miRPathDB GO Biological process mature

microRNAs (8):
- hsa-miR-1-3p
- hsa-miR-101-3p
- hsa-miR-126-3p
- hsa-miR-200a-3p
- hsa-miR-206
- hsa-miR-214-3p
- hsa-miR-223-3p
- hsa-miR-23a-3p
